Organism: Homo sapiens
Source: GTRD 20.06 (part 6 of 10)
Method: at least one ChIP-seq meta-cluster of the factor in the promoter, -1000 to +100 bp from the transcription start site

Bound genes, continued:
FBL, PARL, LIF, LINC00863, MESD, HOMER1, TRABD, ENSG00000254388, ADAD1, ENSG00000215477, KCND3, CRABP1, LOC124902324, LINC00886, ENSG00000282995, ENSG00000253172, HEY2, ATP6V0C, ENSG00000232915, TMEM179, AL162408.1, KIAA2013, MIR210, ATP5MK, IGHV3-7,
EXTL3, CD300LD-AS1, NRXN2, HIVEP3, PPIB, AC107373.2, TRPC6, ENSG00000277493, ENSG00000272438, ESRRA, ETV3, LOC339966, ARMCX5, PHC1, ENSG00000224887, ENSG00000258325, CACNA1E, CHMP1B2P, C1orf56, SLITRK4, ADPRS, RPL15P17, SARS1, TBXAS1, PTPRT-DT,
ENSG00000250377, MAT1A, VOPP1, SDHAP1, ENSG00000270382, LTA, ENSG00000279901, KAZN, SP100, H3-5, TRAPPC1, GNPDA1, GLMP, HTR1A, ENSG00000278938, ENSG00000213513, ENSG00000270419, AFF4, WRNIP1, CLDN16, AC016027.1, COX10-DT, CELSR3, PLA2G2F, ENSG00000260404,
AC026470.2, KDELR2, GLI1, HSPA12A-AS1, WBP2, PRMT2IP, ZNF155, FAXC, NADSYN1, PKP2, NCBP2L, ENSG00000265136, CPS1, IK, ENSG00000246263, SERPINB8, TPP2, DIMT1P1, TFDP1, AKAIN1, RNU4ATAC, C1GALT1, PPIL2, MDH1, PSMB8,
CNOT9, LOC105372430, KRTAP10-8, AXIN1, NEK10, BTBD7, GNAO1-DT, ENSG00000235655, MTG2, ENSG00000249012, GPATCH3, RNF213, BATF3, CRYZL2P, ENSG00000234350, NDST1, NLRP6, OTOR, CACNA2D2, DIO3, RPL7AP47, ENSG00000267146, PTPN4, TMPRSS11F, COA4,
INTS13, LRP3, ENSG00000140650, MIR4314, ARNT, MRPL2, TARID, IQSEC2, URGCP, MIOS, ZNF558, CDK5, ENSG00000235813, ENSG00000258728, IL18RAP, MRPL20-AS1, MIR6815, DGUOK, ENSG00000255254, PTOV1-AS1, ENSG00000270177, HSPE1P22, CHRNA6, AP001363.2, ZNF573,
PALLD, ATP6V0A2, CALB1, MIR486-2, DSP-AS1, LINC01278, C1orf50, KIT, AKR1E2, ENSG00000282732, NDUFV2P1, ENSG00000271888, ALDH3A1, MIAT, LRRC74B, MZT2A, THBS3, TRAF3, BNIP3P8, MEIG1, CTSZ, AC111194.1, CPT1A, ERMP1, LNX1-AS2,
ENSG00000236953, ENSG00000235833, ENSG00000250938, RGSL1, LOC105372244, CYTL1, MT2A, AC078802.1, ENSG00000220908, PRH1-PRR4, AC079305.1, LOC100421116, SLC2A12, AL355306.2, MGAT5B, DUSP6, LOC124903809, MGC16275, ENSG00000272692, ENSG00000242953, LOC124900370, AL136984.1, FAM227A, ENSG00000231346, USP49,
ENSG00000265352, PKDREJ, ENSG00000279735, ENSG00000229358, AC027449.1, SSBP2, CLVS1, CBX5, AC124067.4, STX17, LINC01600, MRPL42, ENSG00000261614, LBHD1, SKIC3, POLR2I, ZNF736, SPAG17, ENSG00000276730, RPL9P17, DKK2, AL162497.1, LBX2-AS1, KDELR3, ZNF446,
VWA8, ZNF296, LGALS1, TTLL6, MIR4498, RN7SKP91, SPECC1-DT, ENSG00000270889, JMJD8, ENSG00000235581, ENSG00000283143, RASL10A, ENSG00000253669, MSS51, VKORC1L1, NPY5R, SEPTIN4, MAPK3, WT1, MIR4273, AC118755.2, ENSG00000257336, ENSG00000105889, KRT13, STAU2,
LOC124903101, SUB1, RGS6, TRAV8-1, POMGNT2, IL15, TSPAN10, LOC105374971, NMT2, OSBPL7, TSPAN13, MIR5093, ENSG00000256465, ZNF550, SUSD6, RNA5SP277, ZFTA, CLDN10, ANKMY2, WSB2, GATB, LOC124904767, FRG1FP, ENSG00000227295, PPP1R15A,
MVK, AC005523.1, AC026124.2, UBQLN1-AS1, HEY1, ENSG00000228327, YPEL1, ASB13, ANKRD31, AC093277.1, TRIM59, MBTPS2, MRPL10, ENSG00000241383, DIXDC1, ZDHHC13, PCOTH, LOC102724624, ARAP2-AS1, ARL17B, H4C12, MIR1208, NUP210P1, AC116366.1, LDAF1,
SEC24A, INPPL1, NPRL2, AC012485.1, PAX5, JMY, LOC107986837, TRPC4AP, CRLF1, DNAH5, ENSG00000259720, ZBTB22, PNLDC1, KLHL8, TMEM63B, COLEC12, PKHD1, ENSG00000227742, IGF2BP1, ENSG00000267533, GADD45GIP1, CNP, ADCY6, AP005273.1, AL121904.1,
TXNDC5, TTC9-DT, AP006259.1, AC008440.3, ENSG00000274259, HOXD3, LSM11, ENSG00000279713, ENSG00000279063, AC022188.1, KARS1P2, MIR4462, ENSG00000219487, SNRPB, RPL26L1-AS1, ARHGAP31, ZNF431, FPGT, C19orf81, AL138760.1, MCEE, NOM1, HRH2, ENSG00000259380, CDKN1B,
ENSG00000249149, CNTNAP1, MED28-DT, XRCC5, PDXDC2P, TOGARAM1, ENSG00000271180, KIF2C, AP2M1, TIPE3, GPC2, ENSG00000277142, POLG-DT, CD8A, CCBE1, AC009686.1, SCNN1D, LOC115308161, EPCIP, SMIM24, ZNF12, MIR6821, ENSG00000274605, CFAP206, MOBP,
RBPJ, RNA5SP174, PSMD7-DT, PPBPP1, AL121820.2, LCN1, ACER2, DNAH12, WASHC5, AP001160.3, LEFTY1, PAG1, ARNT2-DT, KCNT2, CLUHP5, AC022182.2, PFKM, FOXI1, WDR54, LOC101929470, DAP3, ALAS1, CISH, TPBG, KIFAP3,
LIPE, AC011773.1, RABEPK, RCHY1, FAM204A, ENSG00000267640, PPP1CB, COX7A2, SCAANT1, STK35, KTI12, MYCT1, PDGFC, ENSG00000233547, EVL, RNU4-29P, PIK3C2B, LYPLAL1, RNY3, OCA2, CALCB, MIR4715, GGA2, ENSG00000270767, AC007493.2,
ENSG00000280046, ZNF830, DLG1-AS1, AKAP10, RASSF1, PACRGL, AC124944.1, ANKRD9, RN7SL555P, APBA3, SPIRE2, FXYD6-FXYD2, RNU6-9, RNA5SP359, ENSG00000251001, SDF2, GRIN3A, SEC31B, LPCAT2, FABP5, MRPS10, ENSG00000253799, AC008063.2, ENSG00000215483, MSN,
RAF1, SLC9A4, AC009065.3, PKP4, HACD2, AC087190.2, SAMD11, RNVU1-27, LNCOC1, EMSY, AC243571.2, AC006026.3, DUX4L47, LOC124904542, ZNF746, MIR3148, AC010401.1, ENSG00000254518, MYO1B, ENSG00000214533, CFAP57, ADCY5, ALPK1, ATP6V1B2, ENSG00000266946,
ITGAL, COPS3, SLC1A5, ENSG00000259738, CSMD1, RNU1-15P, ENSG00000255122, BSDC1, CTF1, MIR3613, EPHB2, ENSG00000256372, YIPF4, LINC01564, ENSG00000280230, ENSG00000063587, EDN2, ZNF460, ZEB2, ENSG00000279127, GIRGL, AL357140.2, ENSG00000255966, HNRNPAB, ARRDC3,
VAMP1, LINC00624, BICD2, CALHM6, AC097532.2, CEBPA, ENSG00000238249, STON2, ENSG00000278977, AC034206.1, ENSG00000218772, SERPING1, SNORD115-37, ENSG00000232909, TRDV1, SPRYD7, ENSG00000234509, EAPP, SERPINB11, TTC17, GSK3B, ENSG00000260282, SNHG11, AL031651.1, TRANK1,
TSHR, ENSG00000279029, ZNF280D, AC097724.1, RCC1, LOC124903629, FMO4, PRR18, RBKS, CASD1, LINC00635, USP6, ENSG00000283000, TPK1, SIPA1, RBM26-AS1, LCP1, PCDHGA5, MYL5, ENSG00000254670, RASSF2, RPP40, FSCN1, CEP78, KBTBD6-DT,
RAB2B, ENSG00000270673, AC010761.2, ZDHHC8, GRP, ERICH1, ULBP2, ZNF66, LINC01149, ALG2, MRAP, HSP90AB1, RASL10B, GRAMD2A, MAPK1, MIR2116, C16orf95, ENSG00000230997, RNF32-DT, FBXO25, ENSG00000171714, LINC03099, LDLRAD4-AS1, GPC4, LHX3,
WWC2-AS1, SEPTIN10, ACP6, PAQR5, ENSG00000223282, PELO-AS1, AC135178.4, SPTA1, SLC9A9, RPP25L, PTK2B, PSMD7, QKI, PPFIA2, ARAP1, NSA2, MYO1A, ITGA1, MAPK12, MSH2, TOX2, PHF7, MAPK1IP1L, LINC01169, ANKFY1,
TCN1, SNORD1C, UBE2M, LOC124905170, PLXDC1, PDCD5, ST7-OT4, RNU6-239P, SYNPO2L-AS1, ENSG00000259630, AC064871.2, ZNF475, AC073050.1, ST6GALNAC6, PGAM1, ENSG00000229360, WARS1, CDC25A, VPS51P5, ENSG00000230124, SCARNA17, MCM3AP-AS1, HNRNPA1P49, ENSG00000157306, AL449423.1,
LOC100652758, MYO1F, IL4R, LINC02090, ENSG00000229386, ARHGEF4, ST6GALNAC4, EBP, DMTF1-AS1, ENSG00000226067, PKP4-AS1, ENSG00000254314, TNFSF8, LAMP2, DIAPH2-AS1, MKRN1, LINC02848, ENSG00000256379, ALDH4A1, APLP1, TLCD3A, ENSG00000267487, NDUFAF3, CSRP1-AS1, SMARCD2,
LOC105370061, BRWD1, AC008667.4, SVIP, FOXI3, AL442638.1, WASH5P, S100A13, LOC105379030, COQ7-DT, CNEP1R1, LRRC56, AL158152.2, NAPG, ZNF416, SEC14L2, AVPI1, UBL3, RNU4-14P, C2CD4B, PDCD2, ENSG00000257520, ENSG00000253894, RPL7L1, COQ8A,
ENSG00000220267, ENSG00000237782, HPRT1, SNRPF-DT, SNX8, PLCL2, ENSG00000273217, TXNDC17, MKLN1-AS, UBR3, AC078814.1, PCNX4, ING4, TMEM177, ENSG00000264860, TFR2, LAS1L, RN7SL483P, ENSG00000204860, ENSG00000261348, CHCHD4, FOSB, ACKR2, TELO2, ZNF691,
FBXO46, LINC02981, CCS, ENSG00000247570, BCAN, MRPL53, STAT3, ARRB1, ENSG00000275515, MALT1, MIR6726, CD52, CTSF, HCN1, RHOB, EHBP1-AS1, AC063944.3, CBR1, AC104758.5, RELT, RN7SL446P, URB2, KLF2-DT, AC138207.4, MIR6814,
OGDH, LOC105370791, C2orf80, AC137590.2, DNAAF4, CYB5D1, ENSG00000276958, FAM174A, MRPL27, FAM107A, ZFP41, MIR7854, MIR548AW, NINL, AHCYL1, SPATA24, ENSG00000183586, FER, OXA1L-DT, ASIC2, UBE2V1, FAM133GP, DPP9, DMRTB1, RNA5SP103,
TCAIM, IPO7, LINC02055, TCF4, CHID1, U73169.1, RNF170, FPR1, SEMA6A, ZNF260, MIR6879, KIF9, LINC01011, TDH, FUT8, PTPRU, CASP8, ASB10, ZNF257, LINC01833, PTBP2, PRCC, MKX, PAK2, ZZEF1,
DRC3, ENSG00000276089, ENSG00000145391, PCBD2, PLIN2, AC100788.1, LINC01805, SYT3, FAR2P2, ENSG00000281126, ILF2, EOGT, ENSG00000231441, PRICKLE3, ENSG00000230287, HNF4A, TACC1, CLDN1, GABBR2, GCFC2, ENSG00000203648, AC121757.1, GLB1L2, ENSG00000270593, AC022098.4,
RN7SKP175, RPF2, FAM20C, LOC124900457, ZNF214, RHOC, PLA2G6, ELOBP4, SPMAP2, IFI6, AGFG2, TMPPE, ENSG00000276470, MARK1, DMBT1L1, OTX1, ENSG00000232022, AC008753.2, AC018685.1, DDX17, CCDC112, ENSG00000243721, AL390254.1, LRRC31, MIOX,
AL590867.1, AC021242.3, PCOLCE2, HMGB3, ANLN, RFPL2, NPAS2, RHBDL2, AC073263.2, COP1P1, FBXL18, FAM76A, OR5BA1P, SKI, ENSG00000256552, WSCD1, AC134349.1, PSMC4, FBXO4, CD101-AS1, ENSG00000228135, GALC, ENSG00000214888, MAFG-AS1, ST6GALNAC3,
SPECC1L-ADORA2A, ENSG00000167774, ENSG00000239985, TIMP4, LINC02728, LSM12, ENSG00000169093, AC004803.1, ZNF37A, RNU6-807P, IFNLR1, SBK1, DUSP7, UNKL, HOXD8, ENSG00000242488, SCYL1, EFEMP2, IRS2, PTOV1, MEX3D, DCTN1, PALM3, FUT4, ENSG00000264443,
ZMYM3, ENSG00000264914, CSMD3, DYNLT1, TBL3, MARCOL, ENSG00000258051, DPH1, SORBS3, LINC00355, TLE5, BNIP3P14, SIL1, AC034223.2, SLC4A7, TGFA-IT1, 5S_rRNA, TUBA3C, PLEKHM1P1, EIF6, ENSG00000276185, ENSG00000215790, ENSG00000253224, EVA1C, DISP2,
ENSG00000233491, MIR125A, PAWR, ENSG00000258674, LIX1, XIRP1, DDX52, LOC105372316, MRPL28, LINC00960, TTF1, TGILR, DCLK1, TMEM17, BCKDK, ENSG00000267767, ENSG00000248668, RYR1, DNASE1L2, POLR2B, ECH1, KHDRBS1, SLC17A9, NXPH3, C5AR1,
ENSG00000279821, LOC124905258, DIP2C, CALU, ENSG00000235510, PYCARD-AS1, NRAV, IGHG1, ENSG00000281880, RCN3, CTTNBP2NL, ZBTB6, DENND1A, LOC101060035, IL7R, RNY3P16, SNAPC3, TBC1D1, CHD3, ASIC3, KCNJ2, ENSG00000237021, PRIM1, ARHGAP18, ENSG00000236790,
SPPL2B, PRXL2B, ENSG00000266050, GGCTP1, THAP3, TMEM256, ZSCAN26, SATL1, WDR38, ENSG00000260475, ENSG00000256248, ENSG00000231150, CCDC85A, VAX2, ZIK1, RPL17P41, ITPKB-IT1, GLTC1, ZNF563, COLGALT1, RAB3GAP1, IL10RB, SLC2A6, MED7, RBBP7,
PRPF40B, H2AC25, ARG1, CDC73, ENSG00000133961, INO80B-WBP1, AC022182.1, WWP2, IKZF3, ACTG1P24, ENSG00000186047, AL592071.1, MIR5586, DSG1-AS1, PKD1, KCNJ10, DTWD2, RNF216, ENSG00000236080, SCNN1B, RPS3P7, VCP, TRMT61A, MBOAT4, PKNOX1,
SVBP, LCMT1, CA5BP1, LOC375196, LINC01888, ENSG00000230212, TOM1L1, SLC26A6, ENSG00000167807, MIR6090, STARD3NL, LHX2, BRICD5, CNOT11, PRDM4, ZPBP2, LHFPL4, CST13P, ENSG00000263146, LINC00301, TRUB2, DESI2, P2RX2, AC018521.2, PCDHGA3,
HPCAL4, TGDS, AL596094.1, GALNS, ENSG00000250400, ZNF609, SLC2A13, ENSG00000227398, SDHAF2, MIR4259, SLC16A14P1, ENSG00000250634, ATP6V1D, GOLM1, TCL1A, SLFN11, STK39, AC011481.1, MIR6877, PDCD4, AC000120.1, GRPR, ALDH3A2, ENSG00000235371, TMEM94,
ENSG00000256769, TRBV8-1, PTPN23, IGFALS, RNU4ATAC12P, IFT172, HEXD, MGAT1, BFSP2, AC005786.2, PCOLCE, SLC38A10, FAH, ENSG00000254105, MIR7160, FAAP100, RAB24, AC005899.1, CD5, MSANTD4, HMGCS1, ENSG00000271977, AC025437.4, DEPP1, AC135048.3,
UNC80, ZCWPW1, U2SURP-AS1, BLOC1S1, ENSG00000257839, SDC1, LINC01816, CMIP, IPCEF1, GID8, AL035250.2, LINC00513, OGN, SPACA6, CIDEB, HIF1AN, AC008438.2, KAT8, RUNX1T1, SMIM15, ENSG00000260441, LINC01739, ENSG00000236352, ENSG00000235790, PAF1,
AVEN, ARID3A, CSTF3, AC009041.1, AL731537.2, PJVK, TRAF6, ZNF14, LOC124905069, LURAP1, EWSR1, MTDHP3, PCGF1, AEBP2, SLC29A2, SMAD7, ENSG00000214265, SLC16A2, ENSG00000217027, S100A9, FAM53A, ENSG00000215881, CLMB, FOXA2, C11orf52,
CYP4B1, POLR1G, S100A8, AFG2B, ENSG00000251131, ENSG00000223782, RNU1-129P, RNF227, MINCR, PLCL1, TACR1-AS1, LINC02684, CACNA2D4, TRIML2, MIR4454, ENTPD5, LOC124902477, LOC124900316, APOL3, COL5A1, ARL13B, RALGDS, RN7SL321P, CHFR, DLG1,
AC068413.1, PIK3R4, FOSL2, SCMH1-DT, ILRUN, ENSG00000265818, SLC4A10, PLEKHN1, PSCA, ENSG00000253377, CNRIP1, CYKILR, ZFAND2A-DT, ENSG00000250231, AC080188.1, NOL10, TRPS1, ENTPD3-AS1, ADAM18, AGBL2, AC087392.5, PGS1, ARL5C, SNORD116-11, AC104564.2,
IDH3B, MIR6798, AC110285.6, ENSG00000234142, GLRB, SHROOM4, BRI3, ARL8B, OVGP1, AMZ1, PTTG1IP, ENSG00000261130, TNNT1, ASF1B, LIPF, GPLD1, C19orf48P, ENSG00000255300, G2E3, APOL2, LINC02068, PRELID3A, TMEM126A, AP5S1, BTC,
DLX2, STXBP6, UCK2, LOC283683, SSBP3, SZT2, COL9A3, QSER1, AC009087.1, ENSG00000235316, RASSF10, IDH1, SLC5A2, MYCL, XKR4-AS1, IL10, CCAR2, DARS1-AS1, EIF4G2, RALY, ENSG00000266251, AC008278.1, SULT1A2, CAPN15, SPDYA,
ENSG00000241095, ENSG00000213783, RPS17P7, AC093503.2, ENSG00000272053, ACP7, RPL21P39, DRC12, GHET1, TEX9, INKA2-AS1, CATSPERB, RNA5SP69, MOCS2-DT, AC099063.1, ENSG00000283249, ZNF844, CARF, ENSG00000259010, SAGE1, ENSG00000234174, PTPN9, KCTD10, STXBP4, NUP54,
DNAJC19, OMA1, MIR4455, MARCHF7, CNPPD1, ERCC2, PWP2, ENSG00000266373, ENSG00000257065, ENSG00000158169, ENSG00000280122, ST13, AC005920.1, FBXO9, AF129408.1, RTL8A, ENSG00000279481, ENSG00000256540, ENSG00000206417, PPM1J, UBAP1, GCHFR, PAAF1, PACRG-AS2, MIR153-1,
CRYL1, LINC00165, ENSG00000231398, ENSG00000231937, KRT18P21, LOC112268270, TATDN3, GDAP2, LPIN2, GRIA4, USP54, LOC124909376, GAPDHP50, ARIH2, TADA1, CBX3P2, DNM1L, TIGD5, CTAGE11P, OVOL1, ZNF143-AS1, ELAVL2, VPS13C, EBNA1BP2, ENSG00000262099,
AJM1, ZNF860, LINC01549, VPS51P11, RPL31P58, SNORA24B, ERLEC1, RNU7-38P, ENSG00000279908, MLNR, SLC71A1, TOM1, CLMN, EFNA5, AC134682.1, PRELP, MAPKAPK5-AS1, ZNF674, TSLIG1, REST, ENSG00000223734, ENSG00000251604, AC113391.1, ENSG00000249210, PPP1R10,
SIPA1L1-AS1, TBC1D24, VTRNA1-3, TMEM70, TTPA, ENSG00000280106, DHDDS, CHST11, FMNL1-AS1, RPL28, ENSG00000166848, FSAF1, LOC124900560, REEP4, CBX6, CEP85, RPL26L1, RPS23, AC012442.2, LATS2, ZNF511, ENSG00000258960, ENSG00000223475, FAM76AP1, GOLPH3L,
NEURL4, ABRAXAS1, EIPR1, EIF1AD, ENSG00000243766, ADGRF3, AZI2, NSMAF, PARD6G-AS1, MCTS1, BAIAP2, AC008555.1, LOC613206, CCSER1, CASP5, S1PR5, HOXA4, IGHEP2, TTC32, NFE2L3, CDA, ALG1L3P, IL22RA2, C12orf43, ENSG00000227623,
RNASE6, FGFR1OP2, PARS2, PACSIN2, LINC02352, ENSG00000235501, ENSG00000256708, ZNF594, SERTAD3, THBS2, RNU6ATAC32P, ENSG00000282024, ENSG00000213362, ZP3, SMG8, ANP32BP1, TSPAN9, SIM1, ASB18, SLAIN1, ACTN4, ITCH, GCSH, PRR5-ARHGAP8, UBE2V2,
NGFR, VPS37A, RNU6-65P, SLC23A2, ATP23, PANK4, MIR4727, ENSG00000229289, ENSG00000261427, ILF3, INGX, CLPSL1, PWP1, LINC01978, TERT, CYP26C1, SKA1, MPP7, TEPSIN, FAAP20, NFKB1, ENSG00000180867, TUBD1, COL12A1, ENSG00000186493,
CIB4, AL669970.2, METTL22, BTD, ZNF730, AF131215.2, PGBD4, KCNH3, KCNK17, TULP3, ENSG00000274347, ENSG00000280154, DANCR, GCLC, IFT122, VIRMA, NR1I2, GCK, LRWD1, YAP1, MRPL2P1, TMEM263-DT, HLCS-AS1, OPRD1, RNF157-AS1,
GAL, RGR, RPL32, GPR35, AP001453.1, LINC03022, UBE2L6, CD274, NAV1, ZBTB33, AC005562.1, SYNRG, ENSG00000215353, ENSG00000225642, ENSG00000270797, CYTH1, ENSG00000254893, GABRA6, LOC101929073, ZFAND3, NDUFB11, PAIP1, RNF222, ENSG00000248999, LCA5L,
NAGK, ENSG00000280104, AFAP1, ENSG00000277288, ENSG00000214018, MIR3617, KRTAP2-4, FARS2-AS1, GPANK1, GMPR, GPR12, YEATS4, MFNG, ZNF10, PYURF, SVOPL, CCER2, FAT1, PDE4DIP, KLF13, GSTP1, MIR770, AC128709.1, ABCD2, AC018690.1,
SH3BP4, ENSG00000272282, UBE2J1, PSMG3-AS1, AL031773.1, AP3B1, AC100791.2, MIR130AHG, MTOR, SDHAP2, AL390816.2, ENSG00000259826, FUS, CDPF1, SEPTIN1, AC040904.1, TNFSF18, EIF4EBP2, TMEM167B, ZNF561-AS1, PRSS42P, SYNJ1, PLBD1, LOC101929657, TRAK1,
TPM3, MIR5681A, RNU2-6P, C1orf146, CELSR2, HARS2, TMEM72, ACOT11, EFCAB11, LYRM7, POP1, FUT3, LINC00304, AC018445.1, MAMSTR, SEMA6C, ENSG00000232553, ENSG00000139323, LINC00184, AC005304.1, RPS17P2, ENSG00000278020, ENSG00000220666, MOGS, RHPN2,
SPIRE1, KDF1, ENSG00000228238, MIR6078, MEIOB, CFAP95-DT, RNPC3, FNDC1, TFPI, MLXIPL, ENSG00000274579, SNHG10, NUDT8, CPSF4, PLCD4, MS4A3, LINC00539, LANCL1, CDAN1, RETSAT, VMO1, AC005323.2, AP003419.2, SLC38A7, C11orf65,
SMAD4, MIR194-2HG, VPS51, PRKAB1-AS1, ENSG00000236255, LOC105369306, SRD5A1, LOC124906892, AC046130.2, Z97653.1, RN7SL145P, CERS1, PTPRC, ENSG00000259929, LINC02449, LOC101928796, SMIM14-DT, KCTD14, ENSG00000258411, LAMTOR5, CIDEA, SF3A3, PDE11A, ENSG00000262692, CCDC191,
NPTN, TENT4A, WDTC1, ENSG00000248587, PEBP4, RNU6-527P, ABCB7, EIF2S3, IPMK, ENSG00000258476, ENSG00000283251, RAB23, ENSG00000254274, RIMBP2, TMEM26, AL136982.7, TERF2, HLA-C, ENSG00000229647, PWAR5, LINC01038, LYPD8, ANKRD44-IT1, SLC7A6OS, GAMT,
SNORA62, PDK4, TEKT1, LOC100533852, ZFP62, SLC16A4, ZKSCAN8, SULT2B1, NME5, ENSG00000239280, ABCG1, CAPRIN1, RNU6-678P, TRIM32, PRSS12, PLEKHH1, DIO3OS, UBR7, ENSG00000280035, MAP3K5, NDUFB9P3, RPS3AP55, ENSG00000223508, AFG2A, RN7SL778P,
BTF3L4, ENSG00000278144, AC008403.3, ENSG00000272741, ENSG00000213697, ARHGAP19, SHROOM3, LYST, ACP1, TOR1AIP1, ELOA2, ACTN1, SNORD116-5, MND1, CD163L1, HSPA14, NHLRC3, PSMG2, ENSG00000230910, FGD5, DDC, ATP5PO, ENSG00000258813, ENSG00000224110, PTPRN,
FLYWCH2, IGKV2D-40, SUPT5H, ANKIB1, CUZD1, OSBPL1A, ENSG00000260729, CDH3, NUCB1, RNY3P10, ENSG00000235115, EFR3A, DDX49, RNA5SP222, ETNK1-DT, PREPL, TNRC6B, HEIH, GDPD5, SEPTIN7, GINS2, KANSL1-AS1, STAM-DT, HORMAD2-AS1, PABPN1,
SH2B2, SPTBN1, ZDHHC17, LEPROT, SLCO1B3, GAB3, GIMAP1, SMG5, PCIF1, RNU6-411P, COQ10B, C14orf39, CFAP43, SLC25A25, UBE2G1, AL589739.1, DDX25, MIPOL1, HMGN1P32, DAP, TACO1, LOC124902609, CCL3, SDCCAG8, CISD3,
ENSG00000201428, RHPN1, CNOT3, ENSG00000232265, SLC25A35, EIF5AP2, ARHGEF25, TARS2, STC2, XPNPEP3, ENSG00000279393, VPS9D1-AS1, LOC124907978, C14orf119, CILP2, TCEANC, BNIP3P1, ENSG00000242797, RNU6-384P, BAHCC1, SLC39A3, ENSG00000271707, BBS7-DT, RN7SL521P, NDUFAF4,
LINC02392, MIR609, MIR3686, ENSG00000226933, ZNF33B, ZSCAN1, KYAT3, THAP10, RMI2, RAP1GAP2-AS1, AC021087.4, NPL, MIR4521, CEP112, AL139288.1, KLKB1, ZUP1, C19orf47, RNA5SP110, EPM2A, AC106886.3, IFNGR2, ETV3L, GOSR1, TMEM182,
RNA5SP155, AC011601.1, LINC00957, IDE, DEUP1, MIR4526, ERCC8, SELL, THOC7, AC112187.3, KIAA0753, MAGOH-DT, SNAP23, LINC01252, AL354821.1, AC008738.1, TBCK, PXDN, NEFHP1, CHMP3, GATA4, ENSG00000248092, ENSG00000274468, CLDN3, ENSG00000275110,
SLC30A1, PSMG3, RPS12P20, PELI1, NAA16, SVOP, SH3GLB2, RAB10, RN7SL162P, SLC22A2, FANCD2OS, ENSG00000274547, TRIO, RNA5SP390, CD163, ENSG00000179277, SMARCA1, ENSG00000232504, ENSG00000281676, AL365436.2, MROH2A, ENSG00000235491, ENSG00000233483, MYO18A, MAT2A,
LINC01738, IGHV3-32, ENSG00000254091, DCK, AHNAK, STX10, VPS33B, LOC124905716, LIMK2, PLLP, LOC100131041, FAM13C, MEAK7, THOC2, AC022098.2, ENSG00000258790, HOXC-AS1, BCL2L12, TPRG1L, ATXN7, ENSG00000228293, ENSG00000230154, LRIF1, TNR, MIR4435-2,
L3MBTL3, ZFP37, SCUBE1-AS2, AC011509.1, UBR4, MTDHP2, AC008060.4, CYP51A1, RPS6KA5, DCAF1, LRP5, SCN11A, FGD5P1, FLJ33534, PPP1R12C, MDP1, TRPM2, SLC9A5, MCM8, ENSG00000230098, FBLN7, RNF225, TNNT3, FERMT3, ENSG00000254727,
AL049796.1, ENSG00000260005, ITM2B, LAMB2, IFTAP, GPX3, RAB6C, C1QTNF3, ENSG00000279164, LILRB4, ENSG00000224467, LOC124905951, DRD5, CYP4Z2P, LOC105372725, LOC124900472, TREH, MAP2K1, NXN, ENSG00000225864, EML2-AS1, PIAS1, HDLBP, AL133387.1, TNFSF14,
RUNX2, ENSG00000230290, ZNF33A, CTBP2P4, ENSG00000271418, TMEM145, TMEM220-AS1, ENSG00000260861, ARFIP2, RNU6-730P, ENOSF1, ZNF84, ENSG00000264845, CENPL, CFAP221, POR, DEGS2, VIPR2, PTF1A, ENSG00000203414, ENSG00000257848, ENSG00000214121, NOTCH2, FRMD6-AS1, FCGRT,
DHRS9, CDH18, ENSG00000259843, UBE4A, ENSG00000248444, HMGXB3, SMARCE1, LYPD1, SMYD5, L3MBTL2, CTB-30L5.1, HDHD2, ENSG00000258120, STN1, RNA5SP448, VSIG10, SMN2, NRP1, ENSG00000175841, SNHG33, RNVU1-19, ASXL1, DUOXA1, ENSG00000283467, ASB8,
MYT1, ACD, TM4SF4, ENSG00000264772, ELP3, AC147651.3, CABP2, HYLS1, PDZD2, PAK3, HMGB2, MTMR2, LOC124904640, RHBDF1, SLC25A45, LINC02470, SBF2-AS1, PDPR, ENSG00000261549, CFL1P1, ZFAND2B, ALS2, TMEM106C, FCHO2, ENSG00000229401,
ENSG00000233720, RNU6-842P, LINC00847, ENSG00000228259, ENSG00000257576, MIEF2, ASTE1, LOC107985532, ADAMTS2, AF213884.3, HMGN1P15, ENSG00000226886, BFSP2-AS1, KAT6A, ENSG00000259217, ENSG00000254363, ADO, VNN3P, SNX30, ZFHX4-AS1, BLTP3B-DT, RN7SL32P, ELK4, HTT-AS, ENSG00000204872,
LOC101928495, FMO1, AC034102.6, ENSG00000224637, TRMT10C, ZNF212, AC091062.1, ETFDH, ENSG00000227245, ENSG00000254064, AL162171.1, LOC100132659, KCTD20, UBE2E2, SNX27, AC110058.1, CDKN2B-AS1, PYGM, FRS3, AC005785.1, SMPD4BP, NPY, RPL23AP21, PYGL, ANAPC1,
ENSG00000246627, NT5DC4, ENSG00000283234, CD247, ENSG00000242791, IL9R, ENSG00000252787, UTF1, GALNT18, ZMYM2, TRBV20OR9-2, ENSG00000279311, ZBTB40, ENSG00000279010, ZIC2, NPM2, RPTN, ENSG00000248861, FJX1, AC093677.2, HCFC1R1, CCDC134, AL133453.1, LAMTOR1, AL392089.1,
RNU2-37P, BCORL1, ATG4A, ABHD11, ENSG00000228709, RNU6-693P, AC092535.4, XRCC2, PAX7, DLGAP4-AS1, MARF1, C4BPA, KBTBD3, ZC3H7B, PDHX, ACTMAP, VPS13A-AS1, CUL7, PURA, LMNB1, RPLP0P10, LINC02213, GAPDHP16, ENSG00000227054, HLTF-AS1,
MAGEB1, FMO5, ZPR1, DOCK8, TENT2, AC087276.2, ENSG00000250329, RNA5SP47, DLL1, STK32A, RGS7, FNDC4, GSTM3, IGHD3-9, LOC124900383, CNGB1, TK1, AL357033.3, ENSG00000188365, NREPP1, ENSG00000272762, LINC02210-CRHR1, KCNE1, ARL14EPL, ENSG00000237194,
EI24, HIKESHI, KCNN1, ENSG00000196951, AP003306.2, ENSG00000256835, HERPUD1, AZIN1, TMEM169, CTDNEP1, PIK3R5-DT, LINC01066, PPM1K, KDM2A, MIR3154, RBFOX1, BPI, CDK11B, ENSG00000260877, NECAB3, ENSG00000261727, RNU6-826P, RPL23AP79, RBM5, THYN1,
CLDN18, TMEM266, TGOLN2, C6orf52, FBXL20, AC091588.1, PRKG1, ERG, ENSG00000260285, DCDC2, ENSG00000240006, LHFPL2, USP30, PPP4C, ATG16L2, KHDC1-AS1, CDK8, CLN6, JAK1, CREBBP, LINC01460, ENSG00000254762, TBL2, SH3BGRL3, CAMKMT,
TAGAP, GOLGA4, TRIM68, ENSG00000205361, TSPYL4, SNHG21, AC099541.1, CSF3R, ENSG00000261017, ALPK3, SEC63, RAB11FIP5, TMEM183AP5, UCK1, SPATA7, CAMSAP3, RGS12, AC004830.2, ZFP1, ENSG00000242147, RDX, DYSF, LYPLA2, ENSG00000224309, SNTG1,
BMS1P1, RNU6-798P, COX7A1, ATP2B2, ENAM, ENSG00000241907, TMEM237, ZNF578, ENSG00000250646, RNU6-226P, HSPA1B, BRIP1, RFX5-AS1, PRSS22, SPCS3-AS1, AL513211.1, LOC124905176, ENSG00000256826, EIF2AK3, TRHR, GBA1LP, FCRL6, ENSG00000232799, NUDT19P5, SCMH1,
ENSG00000255326, CEP89, AL356289.1, CDK9, AC133550.3, AKT1, CHD8, MORC1, IBA57, ENSG00000283619, SLC25A52, ADAM22, MAPT, ARHGAP29-AS1, AP001437.1, UBXN8, COA7, HTRA3, ATP5ME, ENSG00000262879, AHSA2P, AL162386.2, HTR5A, RBM24, SAMMSON,
ADA2, EOMES, MIR4421, ENSG00000283430, ENSG00000283151, SMCHD1, AREL1, CDK20, RBM25, GALNT3, NUDCD2, SMIM12, PLCXD2, CCDC40, PAN3, ENSG00000230710, FBXO11, AGAP3, EPHX1, LRRC32, AC004895.1, INTS9, GALT, TBX21, RPL35,
ENSG00000249786, SUMF2, AC104664.1, AL161729.2, ENSG00000263063, AC090360.1, AC093752.2, LIN37, ENSG00000251463, YARS2, CARD8-AS1, LMNTD1, AGAP1, COPB2-DT, ZNF224, MIR5588, SNORD43, ENSG00000249406, ENSG00000230821, ENSG00000249539, ENSG00000259570, CARD11, GTF3C2, SNORA80B, SMARCD3,
ENSG00000219375, ARGLU1, MIR6729, NFIC, CREG2, MIR219B, IL6, TRIM56, ENSG00000271991, HDDC2, ZNF568, PPP1R1B, LBR, PDXDC2P-NPIPB14P, CTSH, SALL4P1, SUOX, CD74, ENSG00000262633, LINC01877, MIR4460, ENSG00000244301, TBCCD1, TRIAP1, ENSG00000226773,
AL138831.2, ZNF585B, MACO1, LOC124906379, AL133215.3, LRRK2, RIOK3, ENSG00000249840, AC002094.4, NCAN, AL138918.1, TM6SF1, RN7SL441P, NEURL1, ABCC3, ZNF564, HFM1, LOC100506405, LRRC46, BPNT2, ENSG00000235182, PRANCR, GPR63, CACNA1A, ZNF100,
GABPA, CDC42EP4, KIR3DX1, ZNRF3, MN1, TEX26-AS1, ENSG00000267335, AC018616.1, RNU2-17P, ENSG00000215102, ENSG00000244493, BX284668.6, ENSG00000219088, LINC02587, BCL2L2, ZSWIM3, MERTK, ADAMTS17, PLCXD1, BCL2L2-PABPN1, RPS2P36, NSUN5, DEF8, ENSG00000268295, COL8A2,
RAB8B, ENSG00000254635, MCAM, PTDSS2, FBXO21, ENSG00000269646, ARPC1A, ARHGAP29, LTBP2, KANK4, NAALADL1, RTKN2, PLBD1-AS1, WDR12, MMP16, IFT43, PSMD4, TRNAU1AP, SLC35F3, EID3, KRT18P14, ENSG00000279360, RN7SL774P, MMP2, SLC35D3,
ANAPC16, CTDP1, CENPU, GALNT11, FAM237A, GPR137B, NPAP1P4, HSP90AA1, SYT5, ENSG00000276189, MIR602, AC079174.1, ENSG00000257302, ENSG00000225521, SOCS6, JARID2, THUMPD2, NAGPA-AS1, IFI27L1, CTBP1-DT, SF3B6, IRF2-DT, SNW1, ZNF236, RASGEF1C,
ENSG00000257622, HOXA3, KCNQ3, SMCO2, ENSG00000203709, TSNAX-DISC1, AC022148.2, EPS15-AS1, SRRD, AC010487.3, TGIF1, ENSG00000254027, LINC03002, IVL, AC093227.1, EEF2, SLC3A2, GSTO3P, ZNF333, CCNYL2, MTHFR, MRPS7, ENSG00000267340, ZNF684, ENSG00000217159,
ZSCAN5A-AS1, IGHD3-16, MBD3, C11orf58, IL6-AS1, CATSPERG, CDO1, ZSCAN21, HSPA2, LACTB, KRTAP8-1, KPNA2, SMG1P1, LOC284788, NAMPTP1, ENSG00000249846, ERP44, CD320, STRADB, RPL9, RPS18P1, ENSG00000234688, ENSG00000256566, SEMA4G, IRX3,
BEND4, REELD1, ENSG00000254887, ORC3, SLCO3A1, STON1-GTF2A1L, ENSG00000267174, FIP1L1, AL359711.2, MRPL11, FBP2, AC123595.2, NDUFA9, TRIM71, TMPRSS4, RNU2-63P, ISY1, MTREX, TUBG2, PELP1, IFI30, VPS37C, MTCO1P20, MEIKIN, DNAH6,
ENSG00000272562, AC245164.1, LOC101927413, ZNF181, AP000692.2, ENSG00000234026, KLC4, NABP1, ENSG00000225046, AL133520.1, CYP2F1, CHN1, FILIP1, HIRAP1, ZNF207, PHLDB1, PIGF, TPR, ENSG00000224553, WDFY3, ENSG00000246095, AC103726.2, STARD4-AS1, NOP53-AS1, ENSG00000237039,
MIDN, PSPH, SPINK4, CIR1P3, RNU6-938P, SRSF10, CRB3, EFNA1, C2orf78, SLAIN2, AC093802.2, RFXANK, TSPAN17, COL13A1, SMC2, ABCD1, RNF26, ZNF71, ATP5MJ, SND1, ENSG00000183688, SF3B5, ENSG00000267303, LINC00379, CASC3,
LINC01891, ZMYM6, ENSG00000281656, H2BC3, CENPS, MYL4, TAL1, SSR1P2, DDX10P1, CHODL, LMCD1, LINC02603, ENSG00000225386, COL11A2, LINC02160, HSF5, ENSG00000228620, CDC40, SLC13A4, AC098679.1, FAM20A, EEF1A1P36, WWC1, ORAI3, SLC25A29,
TRMT6, UBXN4, ENSG00000274702, SLC38A3, GPSM1, CHAD, ECI1-AS1, ENSG00000126861, MEIS3, AC018553.2, H2BC12, ENSG00000262810, PHF1, CD300LF, ENSG00000254215, GIGYF1, ENSG00000258802, AC005828.4, ENSG00000271581, VAMP4, ENSG00000176007, DOT1L-AS1, ENSG00000282527, KIAA0232, UBXN7-AS1,
ENSG00000227486, IGHVIII-47-1, TSPAN1, LINC02482, ENSG00000280340, GINS3, ZNF557, ENSG00000219186, SFSWAP, SNRPEP8, TBC1D13, ATP8B1, AC246680.1, ENSG00000241434, ENSG00000177855, MTMR10, UQCC3, ENSG00000237352, ZNF488, SAFB, SAXO6, MYADM, ENSG00000260778, HM13-AS1, NCSTN,
SFXN5, LINC02733, ENSG00000229399, CDC5L, LMAN1, ENSG00000228966, DET1, SALL4, ERCC6, AP001062.3, UBL7-DT, FAXDC2, TARBP1, AC010422.4, DCLK2, TBKBP1, NAXD, DDX11L2, UBN1, FBXO7, AC092944.1, ENSG00000267519, EPOR, CMTM3, ENSG00000230310,
ENSG00000229421, SLC22A10, CD99, CDC37L1-DT, NSD1, RAB27B, MIR3178, ENSG00000255257, CALY, ALG10B, YAE1-DT, CTSA, ENSG00000224927, CLCN3, FOXJ3, HIP1, PRELID3BP5, JDP2, OSTF1, AL136298.1, FCRL3-AS1, CHSY3, SLC66A1, MED18, AC078776.1,
AC104662.2, TMBIM4, ENSG00000264031, MIR425, AL137230.1, RN7SL263P, AL031123.2, SERGEF, CNPY4, ENSG00000182912, AL161668.1, GNB4, ZNF20, ADAP2, ENSG00000136315, MIR148B, RAB27A, AL360181.1, TGFB3, TTC7B-AS1, NODAL, SNAI3-AS1, SEC31A, UTP23, CACNG2,
USP44, MCM8-AS1, CTDP1-DT, DVL3, CYSTM1, MIS18A, ACKR1, ENSG00000248578, RGS8, TIA1, LOC124900297, RSF1, HEMK2, PARP1, LRRIQ3, PLA2G15, CWC25, GJD4-AS1, CDYL-AS1, AC008763.1, SLC75A1, PLEKHB2, CYFIP1, TMPRSS12, EIF4E3,
ACE, GLB1L3, NAMPT, ENSG00000225511, OR1X5P, DPY19L2P1, BBC3, ZCCHC17, C2CD3, CPE, DENND3-AS1, TRD-AS1, DTL, ARHGAP42, PGF, MMP23B, ENSG00000259685, STX18P1, FAM171B, GRAMD1C, ENSG00000253865, RPS6P12, ZNF295-AS1, LOC100421074, PPP1R16A,
AC069185.1, CSTF3-DT, FBXL9P, KRI1, CKLF, CNN3, COMT, RARRES1, DCLK3, ULK3, H3-3A, GTF2A1-AS1, TAF6L, ENSG00000264345, ADH6, IBA57-DT, RAVER1, ZNF606, L2HGDH, CHROMR, CDC6, EGLN3, ZNF17, KANK3, POFUT2,
MIR4505, IGKV2D-30, KLHL2, EMC3, MIRLET7E, LGR6, RPL29, OR7A5, PAOX, ZNF747, ENSG00000242735, ENSG00000280916, RGS16, DNAJC5B, DNPEP, LINC02321, ELOVL7, ENSG00000253800, H2BP3, MYZAP, DYM, HSP90B1, SPCS3, SNORD25, THAP8

Factor: TRIM28 (tripartite motif containing 28)
